RNA repair
Homo sapiens, Gene Ontology annotations

Any process that results in the repair of damaged RNA.

Identifier: GO:0042245
Parent terms: is a RNA metabolic process
Aspect: biological process
Evidence codes: IBA biological aspect of ancestor; IDA direct assay; IEA electronic annotation

Genes annotated directly (1):
- FTO (FTO alpha-ketoglutarate dependent dioxygenase): involved in, IDA PMID:18775698; IEA; IBA
